GO term: protein K63-linked deubiquitination
Species: Sus scrofa
Database: Gene Ontology annotations
Description: A protein deubiquitination process in which a K63-linked ubiquitin chain, i.e. a polymer of ubiquitin formed by linkages between lysine residues at position 63 of the ubiquitin monomers, is removed from a protein.
Identifier: GO:0070536
Parent terms: is a protein deubiquitination
Aspect: biological process
Evidence codes: IBA biological aspect of ancestor; IEA electronic annotation

Genes annotated directly (1):
- CYLD (CYLD lysine 63 deubiquitinase): involved in, IBA

Genes annotated directly: involved in, IEA (23):
- USP20 (ubiquitin specific peptidase 20)
- USP25 (ubiquitin specific peptidase 25)
- USP33 (ubiquitin specific peptidase 33)
- SPATA2 (spermatogenesis associated 2)
- ATXN3 (ataxin 3)
- OTUB2 (OTU deubiquitinase, ubiquitin aldehyde binding 2)
- OTUD4 (OTU deubiquitinase 4)
- TNFAIP3 (TNF alpha induced protein 3)
- USP9X (ubiquitin specific peptidase 9 X-linked)
- ABRAXAS2 (abraxas 2, BRISC complex subunit)
- OTUD1 (OTU deubiquitinase 1)
- OTUD7B (OTU deubiquitinase 7B)
- USP13 (ubiquitin specific peptidase 13)
- BRCC3 (BRCA1/BRCA2-containing complex subunit 3)
- PSMD14 (proteasome 26S subunit, non-ATPase 14)
- STAMBPL1 (STAM binding protein like 1)
- STAMBP (STAM binding protein)
- ZRANB1 (zinc finger RANBP2-type containing 1)
- OTUD5 (OTU deubiquitinase 5)
- USP27X (ubiquitin specific peptidase 27 X-linked)
- SHMT2 (serine hydroxymethyltransferase 2)
- YOD1 (YOD1 deubiquitinase)
- USP8 (ubiquitin specific peptidase 8)
